Organism: Homo sapiens
Source: miEAA, miRTarBase mature

microRNAs (14):
hsa-miR-103a-2-5p hsa-miR-218-5p hsa-miR-6815-3p hsa-miR-6515-5p hsa-miR-145-5p hsa-miR-3188 hsa-miR-650 hsa-miR-3612 hsa-miR-4443 hsa-miR-587 hsa-miR-3180-5p hsa-miR-5195-3p hsa-miR-770-5p hsa-miR-4712-5p

microRNA set: IMMP2L
